Organism: Homo sapiens
Source: Enrichr library Reactome 2022
Set type: genes taking part in a curated pathway
Resource: https://reactome.org/download-data

Genes (53):
- AIM2 (absent in melanoma 2)
- HMOX1 (heme oxygenase 1)
- TAB2 (TGF-beta activated kinase 1 (MAP3K7) binding protein 2)
- MEFV (MEFV innate immunity regulator, pyrin)
- MAPK12 (mitogen-activated protein kinase 12)
- NLRC4 (NLR family CARD domain containing 4)
- ITCH (itchy E3 ubiquitin protein ligase)
- APP (amyloid beta precursor protein)
- NFKB1 (nuclear factor kappa B subunit 1)
- TAB3 (TGF-beta activated kinase 1 (MAP3K7) binding protein 3)
- NFKB2 (nuclear factor kappa B subunit 2)
- P2RX7 (purinergic receptor P2X 7)
- BIRC2 (baculoviral IAP repeat containing 2)
- IRAK1 (interleukin 1 receptor associated kinase 1)
- PYCARD (PYD and CARD domain containing)
- CHUK (component of inhibitor of nuclear factor kappa B kinase complex)
- TNFAIP3 (TNF alpha induced protein 3)
- RIPK2 (receptor interacting serine/threonine kinase 2)
- MAPK14 (mitogen-activated protein kinase 14)
- SUGT1 (SGT1 assembly cochaperone of MIS12 kinetochore complex)
- NOD2 (nucleotide binding oligomerization domain containing 2)
- CASP8 (caspase 8)
- NOD1 (nucleotide binding oligomerization domain containing 1)
- BCL2 (BCL2 apoptosis regulator)
- UBE2N (ubiquitin conjugating enzyme E2 N)
- PSTPIP1 (proline-serine-threonine phosphatase interacting protein 1)
- IKBKB (inhibitor of nuclear factor kappa B kinase subunit beta)
- HSP90AB1 (heat shock protein 90 alpha family class B member 1)
- RELA (RELA proto-oncogene, NF-kB subunit)
- HOXC13 (homeobox C13)
- PANX1 (pannexin 1)
- TXN2 (thioredoxin 2)
- MAP2K6 (mitogen-activated protein kinase kinase 6)
- TRAF6 (TNF receptor associated factor 6)
- IRAK2 (interleukin 1 receptor associated kinase 2)
- BIRC3 (baculoviral IAP repeat containing 3)
- NLRP1 (NLR family pyrin domain containing 1)
- MAPK13 (mitogen-activated protein kinase 13)
- CARD9 (caspase recruitment domain family member 9)
- MAP3K7 (mitogen-activated protein kinase kinase kinase 7)
- CASP4 (caspase 4)
- NLRP3 (NLR family pyrin domain containing 3)
- BCL2L1 (BCL2 like 1)
- IKBKG (inhibitor of nuclear factor kappa B kinase regulatory subunit gamma)
- CASP9 (caspase 9)
- MAPK11 (mitogen-activated protein kinase 11)
- UBE2V1 (ubiquitin conjugating enzyme E2 V1)
- CASP1 (caspase 1)
- CYLD (CYLD lysine 63 deubiquitinase)
- CASP2 (caspase 2)
- AAMP (angio associated migratory cell protein)
- TXNIP (thioredoxin interacting protein)
- TAB1 (TGF-beta activated kinase 1 (MAP3K7) binding protein 1)

Set: Nucleotide-binding Domain, Leucine Rich Repeat Containing NLR Signaling Pathways R-HSA-168643
